Disease: pseudoachondroplasia
Species: Mus musculus
Database: Rat Genome Database disease ontology annotations
Description: An osteochondrodysplasia that has material basis in mutations in the COMP gene which results in short limb dwarfism.
Identifier: DOID:0080047
Synonyms: PSACH; pseudoachondroplastic dysplasia; pseudoachondroplastic spondyloepiphyseal dysplasia; pseudoachondroplastic spondyloepiphyseal dysplasia syndrome
Parent terms: is a autosomal dominant disease; is a osteochondrodysplasia; is a achondroplasia
Evidence codes: IAGP association of genotype and phenotype; ISO sequence orthology

Genes annotated directly (2):
- Comp (cartilage oligomeric matrix protein): IAGP from MouseDO; ISO from OMIM; ISO from ClinVar PMID:10405447; 1 more
- Matn3 (matrilin 3): ISO from ClinVar PMID:25741868
